# peptide-O-fucosyltransferase activity

Organism: Dictyostelium discoideum
Source: Gene Ontology annotations
Aspect: molecular function
Evidence codes: IBA biological aspect of ancestor

Catalysis of the transfer of an alpha-L-fucosyl residue from GDP-beta-L-fucose to the serine hydroxy group of a protein acceptor.

Genes annotated directly (1):
- spyA (O-linked GlcNAc transferase): enables, IBA

Identifier: GO:0046922
Parent terms: is a fucosyltransferase activity; is a catalytic activity, acting on a protein
